Organism: Drosophila melanogaster
Source: Alliance of Genome Resources curated wild-type expression

Genes expressed here (2):
- Cf2 (Chorion factor 2): (embryonic stage 13, immunohistochemistry) PMID:12204268; (embryonic stage 12, immunohistochemistry) PMID:12204268; 1 more
- bap (bagpipe): (embryonic stage 10, RNA in situ) PMID:15750188; (embryonic stage 11, immunohistochemistry) PMID:11691840

Further genes annotated to more specific terms (19):
- emei (emei)
- Act87E (Actin 87E)
- Fas3 (Fasciclin 3)
- CG14687 (uncharacterized protein)
- CG17124 (uncharacterized protein)
- tko (technical knockout)
- Pnn (Pinin)
- CG4497 (uncharacterized protein)
- bin (biniou)
- Ctps (CTP synthase)
- NetA (Netrin-A)
- CG9416 (uncharacterized protein)
- Ndg (Nidogen)
- SdhA (Succinate dehydrogenase, subunit A (flavoprotein))
- nop5 (nop5)
- Him (Holes in muscle)
- Pdss2 (Decaprenyl diphosphate synthase subunit 2)
- slim (scruin like at the midline)
- CG32813 (uncharacterized protein)

Structure: foregut visceral muscle primordium
A(n) primordium that develops into some foregut visceral muscle fiber.
Identifier: FBbt:00005500
Parent terms: is a developing embryonic structure; is a primordium
Child terms with annotated genes: esophageal visceral muscle primordium (19)
